Organism: Rattus norvegicus
Source: Alliance of Genome Resources disease annotations
Evidence codes: IEA electronic annotation; IEP expression pattern

Associated genes (6):
- Add3 (adducin 3): marker, IEP PMID:15329129
- F2 (coagulation factor II, thrombin): implicated via orthology, IEA based on F2 (Hsa)
- Ggcx (gamma-glutamyl carboxylase): marker, IEP PMID:9471053
- Il1rn (interleukin 1 receptor antagonist): implicated via orthology, IEA based on IL1RN (Hsa)
- Plau (plasminogen activator, urokinase): implicated via orthology, IEA based on PLAU (Hsa)
- Spp1 (secreted phosphoprotein 1): implicated via orthology, IEA based on SPP1 (Hsa)

Further genes annotated to more specific terms (41):
- Ambp (alpha-1-microglobulin/bikunin precursor)
- Aprt (adenine phosphoribosyl transferase)
- Bglap (bone gamma-carboxyglutamate protein)
- Ca2 (carbonic anhydrase 2)
- Camkmt (calmodulin-lysine N-methyltransferase)
- Casr (calcium-sensing receptor)
- Cat (catalase)
- Cd44 (CD44 molecule)
- Clcn3 (Cl-/H+ antiporter 3)
- Clcn4 (Cl-/H+ antiporter 4)
- Clcn5 (Cl-/H+ antiporter 5)
- Flt1 (Fms related receptor tyrosine kinase 1)
- Flt4 (Fms related receptor tyrosine kinase 4)
- Fn1 (fibronectin 1)
- Gsr (glutathione-disulfide reductase)
- Kdr (kinase insert domain receptor)
- Ltf (lactotransferrin)
- Mgp (matrix Gla protein)
- Mpo (myeloperoxidase)
- Nherf1 (NHERF family PDZ scaffold protein 1)
- Nherf2 (NHERF family PDZ scaffold protein 2)
- Nherf4 (NHERF family PDZ scaffold protein 4)
- Ocrl (OCRL, inositol polyphosphate-5-phosphatase)
- Oxgr1 (oxoglutarate receptor 1)
- Pdgfra (platelet derived growth factor receptor alpha)
- Pdgfrb (platelet derived growth factor receptor beta)
- Pdzk1 (PDZ domain containing 1)
- Pth (parathyroid hormone)
- Rgs14 (regulator of G-protein signaling 14)
- Slc26a1 (solute carrier family 26 member 1)
- Slc34a1 (solute carrier family 34 member 1)
- Slc3a1 (solute carrier family 3 member 1)
- Slc7a9 (solute carrier family 7 member 9)
- Slc9a3 (solute carrier family 9 member A3)
- Slc9a5 (solute carrier family 9 member A5)
- Tgfb1 (transforming growth factor, beta 1)
- Tlr2 (toll-like receptor 2)
- Tlr4 (toll-like receptor 4)
- Wwtr1 (WW domain containing transcription regulator 1)
- Yap1 (Yes1 associated transcriptional regulator)
- Zfp365 (zinc finger protein 365)

Disease: urolithiasis
A urinary system disease that is characterized by the formation of stony concretions in the bladder or urinary tract.
Identifier: DOID:0080653
Synonyms: urinary lithiasis
Parent terms: is a urinary system disease
Child terms with annotated genes: adenine phosphoribosyltransferase deficiency (1); nephrolithiasis (39); Urinary Calculi (1); cystinuria (3)
